# stroma

Organism: Homo sapiens
Source: Harmonizome dataset GeneRIF Biological Term Annotations
Set type: biological term
Association: gene-biological term associations from literature-supported statements describing functions of genes
Measurement: association by literature curation

Genes (212):
ACAN, ACTBL2, ADAM10, ADAM12, ADAMTS1, ADAMTS12, ADGRG1, ADM, ALDH1A1, ALOX15, ALX4, ANGPT1, ANGPT2, ANGPT4, ANTXR1, AR, AXL, BMP2, BMP4, BMPR2, BRAF, BRCA1, BSG, CADM1, CALD1,
CAPG, CASP3, CAV1, CCL2, CD163, CD164, CD1D, CD248, CD28, CD34, CD4, CD40LG, CD44, CD99, CHST6, CLDN4, CLIC4, CNR1, CSF3, CTNNB1, CXCL12, CXCL16, CXCL9, CXCR6, CYP11A1,
CYP17A1, CYP19A1, DCLK1, DCN, DEFB109A, DKK3, DPP4, EBAG9, EGFR, ELAVL1, EN2, EPB41L3, EPCAM, ERBB4, ESR1, ESR2, ESRRB, F2R, FAAH, FERMT2, FGF2, FGF7, FGF9, FGFR1, FGFR2,
FLT1, FLT4, FN1, FOXL2, GH1, GHR, GLI1, GLI2, GLRX3, GREM1, GSTP1, HGF, HIF1A, HMGB1, HSPE1, IDO1, IGF1R, IHH, IL1A, IL1B, IL6ST, IL7, INHA, ITGB2, JAG2,
KDR, KLK4, KLRK1, KRT19, LGALS1, LIMS1, LMO7, LTBP4, LUM, MAPK1, MAPK14, MAPK3, MIR126, MIR205, MIR21, MIR548M, MME, MMP10, MMP2, MMP26, MMP7, MMP9, MST1, MUC16, NAPEPLD,
NES, NGFR, NOS2, NOS3, NOTCH1, NOX4, NR2F2, NR3C1, NRP1, PAK6, PALLD, PCSK9, PDE11A, PDGFRA, PDGFRB, PDIA6, PDPN, PGF, PGR, PIM1, PIP4K2A, PLAU, PLAUR, POSTN, PROM1,
PSMC3IP, PTEN, PTGER2, PTGER4, PTGS1, PTGS2, RARB, RLN1, RMDN3, S100A8, S100A9, SDC1, SERPINA5, SERPINE1, SFRP1, SHH, SLC22A2, SLC22A3, SLC29A4, SLC2A1, SNAI1, SOX18, SPARC, SPP1, SRD5A2,
SRSF1, STX2, SULT1E1, TACR1, TAGLN, TGFB1, TGFBI, TGFBR2, TGM2, THBS1, THBS2, THY1, TIE1, TIMP1, TIMP2, TIMP4, TLR2, TLR3, TLR4, TLR9, TMSB4X, TNC, TNF, TNFRSF11A, TNFSF13,
TNFSF13B, TNN, TP53, TWIST1, TYMP, VCAN, VEGFA, VEGFC, VEGFD, VTCN1, WFDC1, WNT1
